Organism: Mus musculus
Source: miEAA, miRWalk GO mature

microRNAs (3):
mmu-miR-297a-5p, mmu-miR-30e-5p, mmu-miR-181a-5p

microRNA set: GO0040013 negative regulation of locomotion
